# oxo-acid-lyase activity

Organism: Macaca mulatta
Source: Gene Ontology annotations
Aspect: molecular function
Evidence codes: IEA electronic annotation

Catalysis of the cleavage of a C-C bond by other means than by hydrolysis or oxidation, of a 3-hydroxy acid.

Genes annotated directly (2):
- HMGCL (3-hydroxy-3-methylglutaryl-CoA lyase): enables, IEA
- HMGCLL1 (3-hydroxy-3-methylglutaryl-CoA lyase like 1): enables, IEA

Further genes annotated to more specific terms (4):
- LOC703026 (S-adenosyl-L-methionine-dependent tRNA 4-demethylwyosine synthase TYW1)
- NPL (N-acetylneuraminate pyruvate lyase)
- HOGA1 (4-hydroxy-2-oxoglutarate aldolase 1)
- CLYBL (citramalyl-CoA lyase)

Identifier: GO:0016833
Synonyms: oxo-acid lyase activity; oxoacid lyase activity
Parent terms: is a carbon-carbon lyase activity
Child terms with annotated genes: hydroxymethylglutaryl-CoA lyase activity (2); (R,S)-4-hydroxy-2-oxoglutarate aldolase activity (1); N-acetylneuraminate lyase activity (1); (S)-citramalyl-CoA lyase activity (1); tRNA-4-demethylwyosine synthase activity (1)
